Organism: Homo sapiens
Source: miEAA, GO Annotations indirect mature

microRNAs (166):
hsa-let-7a-3p, hsa-let-7b-3p, hsa-let-7b-5p, hsa-let-7f-1-3p, hsa-let-7f-2-3p, hsa-miR-106a-5p, hsa-miR-106b-5p, hsa-miR-1185-1-3p, hsa-miR-1185-2-3p, hsa-miR-1228-3p, hsa-miR-1229-5p, hsa-miR-124-3p, hsa-miR-1247-3p, hsa-miR-1277-5p, hsa-miR-128-3p, hsa-miR-1283, hsa-miR-1284, hsa-miR-1304-3p, hsa-miR-1307-3p, hsa-miR-130a-3p, hsa-miR-130b-3p, hsa-miR-132-3p, hsa-miR-140-5p, hsa-miR-1468-3p, hsa-miR-148a-3p,
hsa-miR-148b-3p, hsa-miR-149-5p, hsa-miR-152-3p, hsa-miR-17-5p, hsa-miR-181a-5p, hsa-miR-181b-5p, hsa-miR-181c-5p, hsa-miR-181d-5p, hsa-miR-187-5p, hsa-miR-190a-3p, hsa-miR-197-5p, hsa-miR-1972, hsa-miR-199a-5p, hsa-miR-19a-3p, hsa-miR-19b-3p, hsa-miR-203b-3p, hsa-miR-205-3p, hsa-miR-20a-5p, hsa-miR-20b-5p, hsa-miR-212-3p, hsa-miR-216a-3p, hsa-miR-223-5p, hsa-miR-2276-3p, hsa-miR-2277-3p, hsa-miR-2392,
hsa-miR-26b-3p, hsa-miR-27a-3p, hsa-miR-27b-3p, hsa-miR-299-5p, hsa-miR-300, hsa-miR-301a-3p, hsa-miR-301b-3p, hsa-miR-30a-5p, hsa-miR-30b-5p, hsa-miR-30c-5p, hsa-miR-30d-5p, hsa-miR-30e-5p, hsa-miR-3121-3p, hsa-miR-3132, hsa-miR-3133, hsa-miR-3155a, hsa-miR-3155b, hsa-miR-335-5p, hsa-miR-34a-5p, hsa-miR-3605-5p, hsa-miR-3613-3p, hsa-miR-3617-5p, hsa-miR-3666, hsa-miR-3681-3p, hsa-miR-377-3p,
hsa-miR-381-3p, hsa-miR-3913-3p, hsa-miR-3942-3p, hsa-miR-410-3p, hsa-miR-4251, hsa-miR-4262, hsa-miR-4284, hsa-miR-4286, hsa-miR-4295, hsa-miR-4301, hsa-miR-4428, hsa-miR-4442, hsa-miR-449b-3p, hsa-miR-450b-5p, hsa-miR-4539, hsa-miR-454-3p, hsa-miR-4638-5p, hsa-miR-4666a-3p, hsa-miR-4668-3p, hsa-miR-4681, hsa-miR-4691-3p, hsa-miR-4708-3p, hsa-miR-4709-5p, hsa-miR-4717-5p, hsa-miR-4786-5p,
hsa-miR-4795-5p, hsa-miR-4803, hsa-miR-484, hsa-miR-495-3p, hsa-miR-5011-5p, hsa-miR-506-5p, hsa-miR-5094, hsa-miR-511-3p, hsa-miR-518a-5p, hsa-miR-519a-3p, hsa-miR-519b-3p, hsa-miR-519c-3p, hsa-miR-519d-3p, hsa-miR-520d-5p, hsa-miR-520g-3p, hsa-miR-520h, hsa-miR-524-5p, hsa-miR-526b-3p, hsa-miR-527, hsa-miR-539-5p, hsa-miR-548ac, hsa-miR-548aj-5p, hsa-miR-548aw, hsa-miR-548b-3p, hsa-miR-548bb-3p,
hsa-miR-548c-3p, hsa-miR-548d-3p, hsa-miR-548f-5p, hsa-miR-548g-5p, hsa-miR-548h-3p, hsa-miR-548x-5p, hsa-miR-548z, hsa-miR-5688, hsa-miR-593-3p, hsa-miR-605-5p, hsa-miR-6083, hsa-miR-641, hsa-miR-6511b-5p, hsa-miR-6716-5p, hsa-miR-6741-3p, hsa-miR-6741-5p, hsa-miR-6742-3p, hsa-miR-6746-5p, hsa-miR-6765-3p, hsa-miR-6771-5p, hsa-miR-6776-5p, hsa-miR-6782-5p, hsa-miR-6811-5p, hsa-miR-6818-3p, hsa-miR-6845-3p,
hsa-miR-6867-5p, hsa-miR-6890-3p, hsa-miR-6894-5p, hsa-miR-6895-3p, hsa-miR-7-1-3p, hsa-miR-7-2-3p, hsa-miR-7106-5p, hsa-miR-744-5p, hsa-miR-7704, hsa-miR-7851-3p, hsa-miR-802, hsa-miR-8053, hsa-miR-92a-3p, hsa-miR-92b-3p, hsa-miR-93-5p, hsa-miR-98-3p

microRNA set: negative regulation of astrocyte activation (GO:0061889)
